Organism: Homo sapiens
Source: Probes & Drugs

Targets (4):
- ADRA1A (adrenoceptor alpha 1A): biochemical pActivity 7.64
- ADRA1B (adrenoceptor alpha 1B): biochemical pActivity 6.92
- ADRA1D (adrenoceptor alpha 1D): biochemical pActivity 7.93
- DRD2 (dopamine receptor D2): biochemical pActivity 6.77

Compound: PD092564
